AURKA
Homo sapiens, Harmonizome dataset KEA Substrates of Kinases

aurora kinase A. The protein encoded by this gene is a cell cycle-regulated kinase that appears to be involved in microtubule formation and/or stabilization at the spindle pole during chromosome segregation. The encoded protein is found at the centrosome in interphase cells and at the spindle poles in mitosis. This gene may play a role in tumor development and progression. A processed pseudogene of this gene has been found on chromosome 1, and an unprocessed pseudogene has been found on chromosome 10. Multiple transcript variants encoding the same protein have been found for this gene. [provided by RefSeq, Jul 2008] (NCBI Entrez Gene Database, 6790)

Link: http://www.ncbi.nlm.nih.gov/gene/6790
Set type: kinase
Association: substrate-kinase associations from low-throughput or high-throughput phosphoproteomics data
Measurement: association by data aggregation

Genes (45):
MAP9, LATS2, PLK1, NDEL1, PRKACA, NUF2, BORA, DLGAP5, TP53, CKAP5, AURKA, PPP1CC, PHLDA1, DCTN1, CENPA, PPP1CB, TACC3, PARD3, H3C1, CETN2, WWC1, H3C12, RASSF1, MBD3, MAPRE3,
MCM2, BRCA1, AR, FAF1, H3C14, PPP1CA, ESR1, TPX2, MYBBP1A, CRMP1, PIN1, FADD, RALA, ADRB2, CDC25B, CPEB1, KIF11, GSK3B, NDC80, ARPC1B
